GO term: peptide hormone receptor binding
Species: Sus scrofa
Database: Gene Ontology annotations
Description: Binding to a receptor for a peptide hormone.
Identifier: GO:0051428
Synonyms: polypeptide hormone receptor binding
Parent terms: is a hormone receptor binding
Child terms with annotated genes: gonadotropin-releasing hormone receptor binding (2); thyrotropin-releasing hormone receptor binding (3); corticotropin-releasing hormone receptor binding (4)
Aspect: molecular function
Evidence codes: IBA biological aspect of ancestor; IEA electronic annotation; ISS sequence or structural similarity

Genes annotated directly (5):
- PTPN11 (protein tyrosine phosphatase non-receptor type 11): enables, IEA
- CCK (cholecystokinin): enables, IEA
- ADCYAP1 (adenylate cyclase activating polypeptide 1): enables, IBA; IEA; ISS
- PTHLH (parathyroid hormone like hormone): enables, IEA
- PTH (parathyroid hormone): enables, ISS; IEA

Further genes annotated to more specific terms (9):
GNRH2, GPHA2, GPHB5, PSMC5, UCN2, UCN, GNAO1, GNRH1, CRH
